# PD128282

Organism: Homo sapiens
Source: Probes & Drugs

Targets (6):
- HDAC4 (histone deacetylase 4): biochemical pActivity 7.12
- HDAC5 (histone deacetylase 5): biochemical pActivity 6.74
- HDAC6 (histone deacetylase 6): biochemical pActivity 5.55
- HDAC7 (histone deacetylase 7): biochemical pActivity 7.41
- HDAC8 (histone deacetylase 8): biochemical pActivity 5.12
- HDAC9 (histone deacetylase 9): biochemical pActivity 8.1
